glucose homeostasis (GO:0042593)
Danio rerio, FishEnrichr library GO Biological Process 2018

Set type: genes annotated to a Gene Ontology biological process

Genes (38):
- wfs1b (Wolfram syndrome 1b (wolframin))
- gckr (glucokinase regulator)
- adra1ba (adrenoceptor alpha 1Ba)
- foxo1b (forkhead box O1 b)
- foxo6b (forkhead box O6 b)
- foxo3b (forkhead box O3b)
- slc30a8 (solute carrier family 30 member 8)
- inpp5ka (inositol polyphosphate-5-phosphatase Ka)
- klhl42 (kelch like family member 42)
- foxo6a (forkhead box O6 a)
- foxo3a (forkhead box O3A)
- stk11 (serine/threonine kinase 11)
- hk2 (hexokinase 2)
- insrb (insulin receptor b)
- pax4 (paired box 4)
- notch2 (notch receptor 2)
- hnf1ba (HNF1 homeobox Ba)
- gck (glucokinase (hexokinase 4))
- adra1bb (adrenoceptor alpha 1Bb)
- ankrd55 (ankyrin repeat domain 55)
- mcu (mitochondrial calcium uniporter)
- hk1 (hexokinase 1)
- rfx6 (regulatory factor X, 6)
- fitm2 (fat storage inducing transmembrane protein 2)
- akt2 (AKT serine/threonine kinase 2)
- glis3 (GLIS family zinc finger 3)
- igf1rb (insulin like growth factor 1b receptor)
- inpp5kb (inositol polyphosphate-5-phosphatase Kb)
- foxo1a (forkhead box O1 a)
- insra (insulin receptor a)
- foxo4 (forkhead box O4)
- hkdc1 (hexokinase domain containing 1)
- tfap2b (transcription factor AP-2 beta)
- tnksb (tankyrase, TRF1-interacting ankyrin-related ADP-ribose polymerase b)
- pdx1 (pancreatic and duodenal homeobox 1)
- igf1ra (insulin like growth factor 1a receptor)
- rpl11 (ribosomal protein L11)
- park7 (parkinson protein 7)
